PMC7566571-supp 075176.120 Supplemental Tables.xlsx-Supplemental Table S9-Down In OE HAC And Up In KO Mice
Homo sapiens, Enrichr library Rummagene signatures

Study: PMC7566571
Set type: gene sets mined from supplementary tables of open-access papers
Resource: https://rummagene.com/

Labelled up (57):
MBNL2, COL8A2, EGFR, PSMA6, RAB31, GAB2, PRG4, SLC22A23, GNG5, EFHD2, MXD4, PABPC3, TXNDC5, MAP1A, NMD3, RIOK3, CAV2, SLC6A9, ARPC5, C1QTNF1, WDR48, SYVN1, SCARB2, GAB4, MEX3C,
UBE3A, BMPR2, YPEL3, SLC38A1, IQGAP1, TAX1BP1, USP24, REV3L, DYNC1H1, GNPTAB, RBM15B, DSE, ACSL4, LTBR, POLR1D, SEMA4B, AKAP11, TSHZ1, BICD2, NDRG1, IL1R1, PABPC1, RAB11FIP1, AIDA, LBP,
UBA3, SMAP1, SLC35B4, GNG5B, PON2, SH2D4A, PAFAH1B1
